PAK5
Homo sapiens, miEAA, miRTarBase mature

microRNAs (12):
hsa-miR-1202, hsa-miR-129-5p, hsa-miR-138-1-3p, hsa-miR-186-5p, hsa-miR-3682-5p, hsa-miR-3972, hsa-miR-4776-3p, hsa-miR-5006-5p, hsa-miR-548l, hsa-miR-548n, hsa-miR-627-3p, hsa-miR-630
